abnormal liver vasculature morphology
Mus musculus (genes given as human orthologs), Harmonizome dataset MPO Gene-Phenotype Associations

any structural anomaly of the blood vessel network of the bile-secreting exocrine gland (Mammalian Phenotype Ontology, MP_0009820)

Link: http://www.informatics.jax.org/searches/Phat.cgi?id=MP:0009820
Set type: phenotype
Association: gene-phenotype associations from phenotyping studies of knockout mice
Measurement: association by various assays depending on phenotype

Genes (55):
PECAM1, RB1, JARID2, CCR1, HGF, CCR5, DNM1L, RFX5, MET, MAP2K4, CSF1, NGFR, RGN, UACA, GNMT, ENPP1, FOXM1, PTGER4, ARSG, MED1, JAK1, SLC20A1, LPL, EPAS1, CP,
PRKAG1, LIF, MYB, KIFAP3, EPHA3, CCN3, RAF1, AHR, MAN2B1, NR1H4, NAGLU, NOTCH1, CTBS, MANBA, FOXP3, HEY2, ENTPD5, MORF4L1, ADM, ZDHHC13, SPTA1, GBE1, MTF1, HSPG2, GLMP,
LIPA, TH, MPV17, NEU1, ACVRL1
